IgG immunoglobulin complex (GO:0071735)
Homo sapiens, miEAA, GO Annotations indirect mature

microRNAs (1):
hsa-miR-335-5p
